Organism: Homo sapiens
Source: ChEA3 tissue library, all tissues
Content: genes co-expressed with the factor in samples of this tissue

Co-expressed genes (300):
TOP3B, ACKR3, PJA1, AC011295.1, RP1-272E8.1, DNM1P34, TTC5, SLC32A1, RP11-641A6.5, SPANXN1, FAAH, TRIM26BP, AP004289.1, ZNF354C, C16orf78, ADGRB3, SPACA4, RP11-236P24.1, GGT3P, TMEM200C, RP11-1379J22.7, CROCCP4, SPATA31C2, RP11-798K23.3, RNF148,
LRRC37A6P, SRRM5, KIF2B, RP11-203I16.7, TXNDC2, AK3P5, DUSP21, GARIN6, AC130709.1, RP11-384K6.6, GARIN3, CAPZA3, FAM201B, AC018892.9, RNF151, SPATA31D1, CABS1, RP11-244K5.6, CCDC185, TRIM42, SPATA31A3, RNF133, TMEM191B, RP11-98J23.1, SPATA31A1,
RP11-613H2.1, ZNF841, ZNF646, PRM1, HMGB4, SPANXN5, CCDC54, C20orf173, PRM3, C20orf141, HOMER2P1, RP11-360D2.1, GTSF1L, DHX30, TMEM31, U51561.1, C21orf140, SPATA31F1, C10orf120, RP11-266L9.3, RP11-457D20.2, ELOA2, CFAP144P1, ODF1, SPATA31E1,
PRR30, ZFYVE9, DRP2, CCDC188, SOFU1, PBRM1, ACTL7B, DNAJB8, OR2H1, GARIN5B, AKAP4, TSKS, GOLGA6L3P, RP11-100G15.12, TBC1D28, OR7E156P, RAB28P5, RP11-421K23.1, RP11-690I21.1, RP11-104H15.12, RP13-254B10.1, SPPL2C, NUTM2G, TPPP2, CTB-134H23.2,
CTC-441N14.4, PRSS37, RP11-486O13.5, FAM187B, ADAM6, TEX44, TNP1, SPATA31C1, GTF2IP12, TEX55, RP11-848G14.5, HLA-F, OR7E104P, TBATA, IPO13, PRM2, FSCB, DRICH1, SPATA31D5P, MAN1B1, GTF2IP20, SPATA3, RP11-823P9.3, RP11-184J23.2, TMCO2,
FAM234A, C1QTNF12, TMEM191A, TPD52L3, RP4-816N1.8, LELP1, MTATP6P15, C2orf78, RP11-974F13.5, CRAT, RP11-566K19.9, H1-7, WDR88, SPATA31F2P, HOMER2P2, PGK2, TTLL8, NPIPB7, GARIN1B, TCP11, LRRC74A, RNASEH1P2, SEPTIN4, RP11-526D8.7, CETN4P,
SLC10A7, CRISP2, HSFY1P1, RTP5, ACTRT2, TMEM63B, SOX30, ACTL7A, RP11-527L4.9, SPATA31A5, SPATA31D3, LMNTD2, ACSBG2, ZSCAN32, BMP3, DSCAML1, FAM209A, EQTN, MTCO3P15, SMG7, NPIPB6, ETNK2, RP11-404K5.2, MS4A5, RP11-578F21.4,
ZNF513, OXCT2, RP11-1023L17.2, SUMO1P1, CTAGE1, RP11-727F15.14, PALM2AKAP2, RP11-15B24.3, OXCT2P1, FAM209B, SLC6A10P, SPEM2, MS4A14, IQCF4P, AC005077.14, TBC1D14, GOLGA8F, TRMT5, TSSK6, RP11-632K20.6, GOLGA6L7, MROH5, VN1R2, PCSK4, HSFY2,
UBQLNL, OR2H2, OR7E101P, RC3H1, ZNF776, TSSK2, PAK5, RP11-114H24.2, TEKT5, PCDHA3, SPMAP1, SPZ1, TMCO5B, SPEM1, CRNKL1, MAPK10, PRNT, TMEM191C, SMCP, RP11-402G3.5, ABCC5, PROKR2, ZSWIM5, RP11-54D18.2, BOD1L2,
C3orf22, ZFP1, CIMAP1D, RP11-91K8.4, UBL4B, NSUN4, SPATA31A6, POU6F1, GLRA4, TSNARE1, OR11K1P, LRTM3, GOLGA6L22, TMPRSS4, STPG3, EIF4BP8, HMGA1P8, CALR3, RP11-566K19.5, UBQLN3, PPP1R2C, C22orf31, RUSC2, CBY2, ACKR5,
AC000095.12, UBE2U, IRGC, KRT33A, RP11-409K15.1, LRRC37A16P, TRIM17, TUFT1, FNDC8, C10orf62, HDAC11, AC140076.1, AGAP10P, RAD21L1, TRIM27, AC124312.1, USP6, NXF2B, MFF, DNAJB7, PRSS54, FOXJ3, BPIFA3, COLEC10, GOLGA8K,
TBC1D3F, C11orf42, H1-9P, RPL21P54, SCN7A, RHBDF1P1, VAPA, ST6GALNAC2, CBFA2T2, MS4A6E, RHOT1P3, NT5C1B, TLCD5, NECAB3, ASPDH, CTA-246H3.8, NRBP1, VCY, VCY1B, ZMYND15, CWF19L1, PHF7, GOLGA6L10, RP4-800M22.4, PHF1

Transcription factor: HSFX1 (heat shock transcription factor family, X-linked 1)
